Phenotype: viable vegetative cell population (part 8 of 16)
Species: Schizosaccharomyces pombe
Database: PomBase single-locus phenotype annotations
Description: A cell population phenotype in which cells in the population are viable in the vegetative growth phase of the life cycle.
Identifier: FYPO:0002060
Synonyms: viable cell population during vegetative growth
Parent terms: is a viable cell population
Child terms with annotated genes: slow vegetative cell population growth (453); decreased vegetative cell population growth (2666); normal vegetative cell population growth (1243); normal vegetative cell population growth rate (105)
Further genes annotated only to more specific terms: 364

Genes whose perturbation gives this phenotype, continued:
- hba1: hba1delta (deletion, microscopy) PMID:20473289; hba1delta (deletion, microscopy) PMID:23697806; hba1delta (deletion, cell growth assay) PMID:32908306; 1 more
- anc1: anc1delta (deletion, microscopy) PMID:20473289; anc1delta (deletion, microscopy) PMID:23697806
- fsc1: fsc1delta (deletion, microscopy) PMID:20473289; fsc1delta (deletion, microscopy) PMID:23697806
- vts1: vts1delta (deletion, microscopy) PMID:20473289; vts1delta (deletion, microscopy) PMID:23697806
- SPOM_SPBC1E8.03C: SPBC1E8.03cdelta (deletion, microscopy) PMID:20473289; SPBC1E8.03cdelta (deletion, microscopy) PMID:23697806
- mpa1: mpa1delta (deletion, microscopy) PMID:20473289; mpa1delta (deletion, microscopy) PMID:23697806
- hut1: hut1delta (deletion, microscopy) PMID:20473289; hut1delta (deletion, microscopy) PMID:23697806
- ppn1: ppn1delta (deletion, microscopy) PMID:20473289; ppn1delta (deletion, microscopy) PMID:23697806
- for3 (formin For3): for3delta (deletion, microscopy) PMID:20473289; for3delta (deletion, microscopy) PMID:23697806; for3delta (deletion, cell growth assay) PMID:22137473
- csc2: csc2delta (deletion, microscopy) PMID:20473289; csc2delta (deletion, microscopy) PMID:23697806
- ssn6: ssn6delta (deletion, microscopy) PMID:20473289; ssn6delta (deletion, microscopy) PMID:23697806
- aly2: aly2delta (deletion, microscopy) PMID:20473289; aly2delta (deletion, microscopy) PMID:23697806
- mfm2: mfm2delta (deletion, microscopy) PMID:20473289; mfm2delta (deletion, microscopy) PMID:23697806
- sld3 (DNA replication pre-initiation complex subunit Sld3): sld3-10 (amino_acid_mutation, Not assayed or wild type, cell growth assay) PMID:12006645; sld3-41 (amino_acid_mutation, Not assayed or wild type, cell growth assay) PMID:12006645; sld3-52 (amino_acid_mutation, Not assayed or wild type, cell growth assay) PMID:12006645; 1 more
- ubp12: ubp12delta (deletion, microscopy) PMID:20473289; ubp12delta (deletion, microscopy) PMID:23697806
- SPOM_SPCC191.01: SPCC191.01delta (deletion, microscopy) PMID:20473289; SPCC191.01delta (deletion, microscopy) PMID:23697806
- fyv7: fyv7delta (deletion, microscopy) PMID:20473289; fyv7delta (deletion, microscopy) PMID:23697806
- tho7: tho7delta (deletion, microscopy) PMID:20473289; tho7delta (deletion, microscopy) PMID:23697806
- SPOM_SPAC343.20: SPAC343.20delta (deletion, microscopy) PMID:20473289; SPAC343.20delta (deletion, microscopy) PMID:23697806
- sqs2 (G-patch type RNA-binding protein): sqs2delta (deletion, microscopy) PMID:20473289; sqs2delta (deletion, microscopy) PMID:23697806
- SPOM_SPCC663.15C: SPCC663.15cdelta (deletion, microscopy) PMID:20473289; SPCC663.15cdelta (deletion, microscopy) PMID:23697806
- hus1 (checkpoint clamp complex protein Hus1): hus1delta (deletion, microscopy) PMID:20473289; hus1delta (deletion, microscopy) PMID:23697806
- arb1: arb1delta (deletion, microscopy) PMID:20473289; arb1delta (deletion, microscopy) PMID:23697806
- cdc6: cdc6-ts3 (amino_acid_mutation, Not assayed or wild type, cell growth assay) PMID:8367300; cdc6-R18 (nucleotide_mutation, Not assayed or wild type, cell growth assay) PMID:15576681; cdc6-ts1 (amino_acid_mutation, Not assayed or wild type, cell growth assay) PMID:8367300; 2 more
- SPOM_SPAC22H12.03: pah2delta (deletion, microscopy) PMID:20473289; pah2delta (deletion, microscopy) PMID:23697806
- rpl15: rpl15delta (deletion, microscopy) PMID:20473289; rpl15delta (deletion, microscopy) PMID:23697806
- pho841: pho841delta (deletion, microscopy) PMID:20473289; pho841delta (deletion, microscopy) PMID:23697806
- rps1202: rps1202delta (deletion, microscopy) PMID:20473289; rps1202delta (deletion, microscopy) PMID:23697806; rps1202delta (deletion, cell growth assay) PMID:12618370
- ubp2: ubp2delta (deletion, microscopy) PMID:20473289; ubp2delta (deletion, microscopy) PMID:23697806
- wss2: wss2delta (deletion, microscopy) PMID:20473289; wss2delta (deletion, microscopy) PMID:23697806
- ept1: ept1delta (deletion, microscopy) PMID:20473289; ept1delta (deletion, microscopy) PMID:23697806
- maf1: maf1delta (deletion, microscopy) PMID:20473289; maf1delta (deletion, microscopy) PMID:23697806
- SPOM_SPAC17A5.05C: SPAC17A5.05cdelta (deletion, microscopy) PMID:20473289; SPAC17A5.05cdelta (deletion, microscopy) PMID:23697806
- nse6: nse6delta (deletion, microscopy) PMID:20473289; nse6delta (deletion, microscopy) PMID:23697806
- alg5: alg5delta (deletion, microscopy) PMID:20473289; alg5delta (deletion, microscopy) PMID:23697806
- coq6: coq6delta (deletion, microscopy) PMID:20473289; coq6delta (deletion, microscopy) PMID:23697806; coq6delta (deletion, cell growth assay) PMID:24911838
- ecl3: ecl3delta (deletion, cell growth assay) PMID:24696293
- mug68: mug68delta (deletion, microscopy) PMID:20473289; mug68delta (deletion, microscopy) PMID:23697806
- gid7 (WD repeat-containing protein): gid7delta (deletion, microscopy) PMID:20473289; gid7delta (deletion, microscopy) PMID:23697806
- cip1: cip1delta (deletion, microscopy) PMID:20473289; cip1delta (deletion, microscopy) PMID:23697806
- dlc1: dlc1delta (deletion, microscopy) PMID:20473289; dlc1delta (deletion, microscopy) PMID:23697806; dlc1delta (deletion, cell growth assay) PMID:12618370
- mcp4: mcp4delta (deletion, microscopy) PMID:20473289; mcp4delta (deletion, microscopy) PMID:23697806
- slf1: slf1delta (deletion, microscopy) PMID:20473289; slf1delta (deletion, microscopy) PMID:23697806
- hif2: hif2delta (deletion, microscopy) PMID:20473289; hif2delta (deletion, microscopy) PMID:23697806
- rps102: rps102delta (deletion, microscopy) PMID:20473289; rps102delta (deletion, microscopy) PMID:23697806
- mes1 (protein Mes1): mes1delta (deletion, microscopy) PMID:20473289; mes1delta (deletion, microscopy) PMID:23697806
- mic26: mic26delta (deletion, microscopy) PMID:20473289; mic26delta (deletion, microscopy) PMID:23697806
- tsr3: tsr3delta (deletion, cell growth assay) PMID:20519959
- imt1: imt1delta (deletion, microscopy) PMID:20388730; imt1delta (deletion, microscopy) PMID:20473289; imt1delta (deletion, microscopy) PMID:23697806
- not11: not11delta (deletion, microscopy) PMID:20473289; not11delta (deletion, microscopy) PMID:23697806
- ser1: ser1delta (deletion, microscopy) PMID:20473289; ser1delta (deletion, microscopy) PMID:23697806
- rps3001: rps3001delta (deletion, microscopy) PMID:20473289; rps3001delta (deletion, microscopy) PMID:23697806
- cce1: cce1delta (deletion, microscopy) PMID:20473289; cce1delta (deletion, microscopy) PMID:23697806; cce1delta (deletion, cell growth assay) PMID:10954073
- myo51: myo51delta (deletion, microscopy) PMID:20473289; myo51delta (deletion, microscopy) PMID:23697806; myo51delta (deletion, cell growth assay) PMID:11359928
- SPOM_SPCC18B5.05C: SPCC18B5.05cdelta (deletion, microscopy) PMID:20473289; SPCC18B5.05cdelta (deletion, microscopy) PMID:23697806
- dph5: dph5delta (deletion, microscopy) PMID:20473289; dph5delta (deletion, microscopy) PMID:23697806
- pkd2: pkd2deltaC577 (partial_amino_acid_deletion, Not assayed or wild type, cell growth assay) PMID:37723847
- SPOM_SPAC1952.06C: SPAC1952.06cdelta (deletion, microscopy) PMID:20473289; SPAC1952.06cdelta (deletion, microscopy) PMID:23697806; SPAC1952.06cdelta (deletion, cell growth assay) PMID:12618370
- chz1: chz1delta (deletion, microscopy) PMID:20473289; chz1delta (deletion, microscopy) PMID:23697806
- shd1: shd1delta (deletion, microscopy) PMID:20473289; shd1delta (deletion, microscopy) PMID:23697806
- SPOM_SPAC212.03: SPAC212.03delta (deletion, microscopy) PMID:20473289; SPAC212.03delta (deletion, microscopy) PMID:23697806
- fmd1 (glutathione-dependent formaldehyde dehydrogenase): fmd1delta (deletion, microscopy) PMID:20473289; fmd1delta (deletion, microscopy) PMID:23697806
- thp1 (uracil DNA N-glycosylase Thp1): thp1delta (deletion, microscopy) PMID:20473289; thp1delta (deletion, microscopy) PMID:23697806
- xdj1 (DNAJ protein Xdj1): xdj1delta (deletion, microscopy) PMID:20473289; xdj1delta (deletion, microscopy) PMID:23697806
- pom1: pom1-1 (unknown, Not assayed or wild type, cell growth assay) PMID:9573052; pom1delta (deletion, microscopy) PMID:20473289; pom1delta (deletion, cell growth assay) PMID:9573052
- adf1: adf1-1 (amino_acid_mutation, Not assayed or wild type, cell growth assay) PMID:16866873
- rpt4 (proteasome regulatory subunit Rpt4): rpt4delta (deletion, microscopy) PMID:23697806
- SPOM_SPBC15C4.06C: rnf181delta (deletion, microscopy) PMID:20473289; rnf181delta (deletion, microscopy) PMID:23697806
- erv46: erv46delta (deletion, microscopy) PMID:20473289; erv46delta (deletion, microscopy) PMID:23697806
- rba50: rba50delta (deletion, microscopy) PMID:20473289; rba50delta (deletion, microscopy) PMID:23697806
- rhp6: rhp6delta (deletion, microscopy) PMID:20473289; rhp6delta (deletion, microscopy) PMID:23697806
- wis4: wis4delta (deletion, microscopy) PMID:20473289; wis4delta (deletion, microscopy) PMID:23697806; wis4delta (deletion, cell growth assay) PMID:9136929
- rpl2001: rpl2001delta (deletion, microscopy) PMID:20473289; rpl2001delta (deletion, microscopy) PMID:23697806
- cmc4 (protein Cmc4): cmc4delta (deletion, cell growth assay) PMID:21270388
- lsb5: lsb5delta (deletion, microscopy) PMID:20473289; lsb5delta (deletion, microscopy) PMID:23697806
- mim1: mim1delta (deletion, microscopy) PMID:20473289; mim1delta (deletion, microscopy) PMID:23697806
- snx3: snx3delta (deletion, microscopy) PMID:20473289; snx3delta (deletion, microscopy) PMID:23697806
- SPOM_SPAC6F6.04C: SPAC6F6.04cdelta (deletion, microscopy) PMID:20473289; SPAC6F6.04cdelta (deletion, microscopy) PMID:23697806
- srx1: srx1delta (deletion, microscopy) PMID:20473289; srx1delta (deletion, microscopy) PMID:23697806
- tcb1: tcb1delta (deletion, microscopy) PMID:20473289; tcb1delta (deletion, microscopy) PMID:23697806
- akr7: akr7delta (deletion, microscopy) PMID:20473289; akr7delta (deletion, microscopy) PMID:23697806
- ani2: ani2delta (deletion, microscopy) PMID:20473289; ani2delta (deletion, microscopy) PMID:23697806
- btn1: btn1delta (deletion, microscopy) PMID:20473289; btn1delta (deletion, microscopy) PMID:23697806
- trm10: trm10delta (deletion, microscopy) PMID:20473289; trm10delta (deletion, microscopy) PMID:23697806
- mix17: mix17delta (deletion, microscopy) PMID:20473289; mix17delta (deletion, microscopy) PMID:23697806
- SPOM_SPBPB10D8.04C: ssu1delta (deletion, microscopy) PMID:20473289; ssu1delta (deletion, microscopy) PMID:23697806
- mdb1: mdb1delta (deletion, microscopy) PMID:20473289; mdb1delta (deletion, microscopy) PMID:23697806; mdb1delta (deletion, cell growth assay) PMID:27168121
- pfd6: pfd6delta (deletion, microscopy) PMID:20473289; pfd6delta (deletion, microscopy) PMID:23697806
- SPOM_SPBC4B4.12C: SPBC4B4.12cdelta (deletion, microscopy) PMID:20473289; SPBC4B4.12cdelta (deletion, microscopy) PMID:23697806
- hrd302: hrd302delta (deletion, microscopy) PMID:20473289; hrd302delta (deletion, microscopy) PMID:23697806
- aps3: aps3delta (deletion, microscopy) PMID:20473289; aps3delta (deletion, microscopy) PMID:23697806
- ymr1: ymr1delta (deletion, microscopy) PMID:20473289; ymr1delta (deletion, microscopy) PMID:23697806
- SPOM_SPAC824.03C: SPAC824.03cdelta (deletion, microscopy) PMID:20473289; SPAC824.03cdelta (deletion, microscopy) PMID:23697806; SPAC824.03cdelta (deletion, cell growth assay) PMID:27168121
- ste13: ste13delta (deletion, microscopy) PMID:20473289; ste13delta (deletion, microscopy) PMID:23697806
- SPOM_SPNCRNA.394: SPNCRNA.394delta (deletion, cell growth assay) PMID:32908306
- SPOM_SPBC18A7.02C: SPBC18A7.02cdelta (deletion, microscopy) PMID:20473289; SPBC18A7.02cdelta (deletion, microscopy) PMID:23697806
- cut4 (anaphase-promoting complex platform subcomplex scaffold subunit Apc1): cut4-533 (unknown, Not assayed or wild type, cell growth assay) PMID:8918880
- pab2 (poly(A)-binding protein Pab2): pab2delta (deletion, microscopy) PMID:20473289; pab2delta (deletion, microscopy) PMID:23697806
- dbl8: dbl8delta (deletion, microscopy) PMID:20473289; dbl8delta (deletion, microscopy) PMID:23697806
- SPOM_SPAC26H5.09C: SPAC26H5.09cdelta (deletion, microscopy) PMID:20473289; SPAC26H5.09cdelta (deletion, microscopy) PMID:23697806
- gbs1: gbs1delta (deletion, microscopy) PMID:20473289; gbs1delta (deletion, microscopy) PMID:23697806; gbs1delta (deletion, cell growth assay) PMID:15797925
- egt2: egt2delta (deletion, microscopy) PMID:20473289; egt2delta (deletion, microscopy) PMID:23697806
- rad15: rad15-P (amino_acid_mutation, Not assayed or wild type, cell growth assay) PMID:9658208
- lag1: lag1delta (deletion, microscopy) PMID:20473289; lag1delta (deletion, microscopy) PMID:23697806
- cdr2: cdr2delta (deletion, microscopy) PMID:20473289; cdr2delta (deletion, microscopy) PMID:23697806
- ymc1: ymc1delta (deletion, microscopy) PMID:20473289; ymc1delta (deletion, microscopy) PMID:23697806
- exg3 (cell wall glucan 1,3-beta-glucosidase Exg3): exg3delta (deletion, microscopy) PMID:20473289; exg3delta (deletion, microscopy) PMID:23697806
- cox5 (cytochrome c oxidase subunit V): cox5delta (deletion, microscopy) PMID:20473289; cox5delta (deletion, microscopy) PMID:23697806
- csi1: csi1delta (deletion, microscopy) PMID:20473289; csi1delta (deletion, microscopy) PMID:23697806
- spx2: spx2delta (deletion, microscopy) PMID:20473289; spx2delta (deletion, microscopy) PMID:23697806
- SPOM_SPBC1703.09: SPBC1703.09delta (deletion, microscopy) PMID:20473289; SPBC1703.09delta (deletion, microscopy) PMID:23697806
- akr1: akr1delta (deletion, microscopy) PMID:20473289; akr1delta (deletion, microscopy) PMID:23697806
- spf38: spf38delta (deletion, microscopy) PMID:20473289; spf38delta (deletion, microscopy) PMID:23697806
- maa1 (aspartate aminotransferase Maa1): maa1delta (deletion, microscopy) PMID:20473289; maa1delta (deletion, microscopy) PMID:23697806; maa1delta (deletion, cell growth assay) PMID:31641022
- wtf11: wtf11delta (deletion, microscopy) PMID:20473289; wtf11delta (deletion, microscopy) PMID:23697806; wtf11delta (deletion, cell growth assay) PMID:32032353
- orb6: orb6-25 (unknown, Not assayed or wild type, cell growth assay) PMID:23649273; orb6-25 (unknown, Not assayed or wild type, cell growth assay) PMID:8522609
- vps38: vps38delta (deletion, microscopy) PMID:20473289; vps38delta (deletion, microscopy) PMID:23697806
- liz1: liz1delta (deletion, microscopy) PMID:20473289; liz1delta (deletion, microscopy) PMID:23697806
- mok14: mok14delta (deletion, microscopy) PMID:20473289; mok14delta (deletion, microscopy) PMID:23697806; mok14delta (deletion, cell growth assay) PMID:10087262
- hbs1: hbs1delta (deletion, microscopy) PMID:20473289; hbs1delta (deletion, microscopy) PMID:23697806
- ell1: ell1delta (deletion, microscopy) PMID:20473289; ell1delta (deletion, microscopy) PMID:23697806; ell1delta (deletion, cell growth assay) PMID:17150956
- msy1: msy1delta (deletion, microscopy) PMID:20473289; msy1delta (deletion, microscopy) PMID:23697806
- hsp3102: hsp3102delta (deletion, microscopy) PMID:20473289; hsp3102delta (deletion, microscopy) PMID:23697806
- ppk11: ppk11delta (deletion, microscopy) PMID:20473289; ppk11delta (deletion, microscopy) PMID:23697806
- gor1: gor1delta (deletion, microscopy) PMID:20473289; gor1delta (deletion, microscopy) PMID:23697806
- ins1: ins1delta (deletion, microscopy) PMID:20473289; ins1delta (deletion, microscopy) PMID:23697806
- sme2: sme2delta (deletion, cell growth assay) PMID:7520368
- his2: his2delta (deletion, microscopy) PMID:20473289; his2delta (deletion, microscopy) PMID:23697806
- SPOM_SPAC4A8.06C: SPAC4A8.06cdelta (deletion, microscopy) PMID:20473289; SPAC4A8.06cdelta (deletion, microscopy) PMID:23697806
- ubi1: ubi1delta (deletion, microscopy) PMID:20473289; ubi1delta (deletion, microscopy) PMID:23697806
- mug113: mug113delta (deletion, microscopy) PMID:20473289; mug113delta (deletion, microscopy) PMID:23697806
- SPOM_SPAPB8E5.08: SPAPB8E5.08delta (deletion, microscopy) PMID:20473289; SPAPB8E5.08delta (deletion, microscopy) PMID:23697806
- gmf1: gmf1delta (deletion, microscopy) PMID:20473289; gmf1delta (deletion, microscopy) PMID:23697806; gmf1delta (deletion, microscopy) PMID:20517925
- ppr6: ppr6delta (deletion, microscopy) PMID:20473289; ppr6delta (deletion, microscopy) PMID:23697806
- SPOM_SPBC3H7.08C: mra2delta (deletion, microscopy) PMID:20473289; mra2delta (deletion, microscopy) PMID:23697806
- cdc17: cdc17-K42 (amino_acid_mutation, Not assayed or wild type, cell growth assay) PMID:14752051; cdc17-M75 (amino_acid_mutation, Not assayed or wild type, cell growth assay) PMID:14752051; cdc17-L16 (amino_acid_mutation, Not assayed or wild type, cell growth assay) PMID:14752051
- SPOM_SPBC1105.01: SPBC1105.01delta (deletion, microscopy) PMID:20473289; SPBC1105.01delta (deletion, microscopy) PMID:23697806
- pck1: pck1::ura4+ (disruption, Null, cell growth assay) PMID:8491190; pck1delta (deletion, microscopy) PMID:20473289; pck1delta (deletion, microscopy) PMID:23697806
- clr4: clr4delta (deletion, microscopy) PMID:20473289; clr4delta (deletion, microscopy) PMID:23697806; clr4delta (deletion, cell growth assay) PMID:12618370
- mad3: mad3delta (deletion, microscopy) PMID:20473289; mad3delta (deletion, microscopy) PMID:23697806; mad3delta (deletion, cell growth assay) PMID:11909965
- bcd1: bcd1delta (deletion, microscopy) PMID:20473289; bcd1delta (deletion, microscopy) PMID:23697806
- exg1: exg1delta (deletion, microscopy) PMID:20473289; exg1delta (deletion, microscopy) PMID:23697806
- mpr1: mpr1delta (deletion, microscopy) PMID:20473289; mpr1delta (deletion, microscopy) PMID:23697806; mpr1delta (deletion, cell growth assay) PMID:10940030
- pfd5: pfd5delta (deletion, microscopy) PMID:20473289; pfd5delta (deletion, microscopy) PMID:23697806
- SPOM_SPAC6C3.03C: SPAC6C3.03cdelta (deletion, microscopy) PMID:20473289; SPAC6C3.03cdelta (deletion, microscopy) PMID:23697806
- mtg1: mtg1delta (deletion, microscopy) PMID:20473289; mtg1delta (deletion, microscopy) PMID:23697806
- pap1: pap1delta (deletion, microscopy) PMID:20473289; pap1delta (deletion, microscopy) PMID:23697806; pap1-N424STOP (partial_amino_acid_deletion, Not assayed or wild type, cell growth assay) PMID:32908306
- emp24: emp24delta (deletion, microscopy) PMID:20473289; emp24delta (deletion, microscopy) PMID:23697806
- adg2: adg2delta (deletion, microscopy) PMID:20473289; adg2delta (deletion, microscopy) PMID:23697806
- iss10: iss10delta (deletion, microscopy) PMID:20473289; iss10delta (deletion, microscopy) PMID:23697806
- SPOM_SPCC13B11.03C: SPCC13B11.03cdelta (deletion, microscopy) PMID:20473289; SPCC13B11.03cdelta (deletion, microscopy) PMID:23697806
- snr1: snr1delta (deletion, microscopy) PMID:20473289; snr1delta (deletion, microscopy) PMID:23697806
- tlh1: tlh1delta (deletion, microscopy) PMID:20473289; tlh1delta (deletion, microscopy) PMID:23697806
- snd302: snd302delta (deletion, microscopy) PMID:20473289; snd302delta (deletion, microscopy) PMID:23697806
- grx5: grx5delta (deletion, microscopy) PMID:20473289; grx5delta (deletion, microscopy) PMID:23697806
- SPOM_SPAC8E11.12: SPAC8E11.12delta (deletion, cell growth assay) PMID:27168121
- dbl5: dbl5delta (deletion, microscopy) PMID:20473289; dbl5delta (deletion, microscopy) PMID:23697806
- tif213 (translation initiation factor eIF2 gamma subunit tif213): tif213delta (deletion, microscopy) PMID:20473289; tif213delta (deletion, microscopy) PMID:23697806
- eri1: eri1delta (deletion, microscopy) PMID:20473289; eri1delta (deletion, microscopy) PMID:23697806
- aat1: aat1delta (deletion, microscopy) PMID:20473289; aat1delta (deletion, microscopy) PMID:23697806; aat1delta (deletion, cell growth assay) PMID:15797925
- met10: met10delta (deletion, microscopy) PMID:20473289; met10delta (deletion, microscopy) PMID:23697806
- ctu1: ctu1delta (deletion, microscopy) PMID:20473289; ctu1delta (deletion, microscopy) PMID:23697806; ctu1delta (deletion, cell growth assay) PMID:18391219
- csl4: csl4delta (deletion, microscopy) PMID:20473289; csl4delta (deletion, microscopy) PMID:23697806
- ccr1: ccr1delta (deletion, microscopy) PMID:20473289; ccr1delta (deletion, microscopy) PMID:23697806; ccr1delta (deletion, cell growth assay) PMID:32571823
- gpd2: gpd2delta (deletion, microscopy) PMID:20473289; gpd2delta (deletion, microscopy) PMID:23697806
- mug9: gsr2delta (deletion, microscopy) PMID:20473289; gsr2delta (deletion, microscopy) PMID:23697806; gsr2delta (deletion, cell growth assay) PMID:16615890
- SPOM_SPAC977.15: SPAC977.15delta (deletion, microscopy) PMID:20473289; SPAC977.15delta (deletion, microscopy) PMID:23697806
- cwh43: cwh43delta (deletion, microscopy) PMID:20473289; cwh43delta (deletion, cell growth assay) PMID:20519959; cwh43delta (deletion, microscopy) PMID:23697806
- spo3: spo3delta (deletion, microscopy) PMID:20473289; spo3delta (deletion, microscopy) PMID:23697806
- sib2: sib2delta (deletion, microscopy) PMID:20473289; sib2delta (deletion, microscopy) PMID:23697806
- hht3: hht3delta (deletion, microscopy) PMID:20473289; hht3delta (deletion, microscopy) PMID:23697806
- fft2: fft2delta (deletion, microscopy) PMID:20473289; fft2delta (deletion, microscopy) PMID:23697806
- SPOM_SPAC16E8.18: SPAC16E8.18delta (deletion, microscopy) PMID:20473289; SPAC16E8.18delta (deletion, microscopy) PMID:23697806
- pcf3: pcf3delta (deletion, microscopy) PMID:20473289; pcf3delta (deletion, microscopy) PMID:23697806
- SPOM_SPBC16A3.17C: SPBC16A3.17cdelta (deletion, microscopy) PMID:20473289; SPBC16A3.17cdelta (deletion, microscopy) PMID:23697806
- SPOM_SPCC594.04C: SPCC594.04cdelta (deletion, microscopy) PMID:20473289; SPCC594.04cdelta (deletion, microscopy) PMID:23697806
- SPOM_SPAC17H9.18C: SPAC17H9.18cdelta (deletion, cell growth assay) PMID:16615890
- mrc1: mrc1delta (deletion, microscopy) PMID:20473289; mrc1delta (deletion, microscopy) PMID:23697806
- vsl1: vsl1delta (deletion, microscopy) PMID:20473289; vsl1delta (deletion, microscopy) PMID:23697806; vsl1delta (deletion, cell growth assay) PMID:25378562
- plo1: plo1-ts19 (partial_amino_acid_deletion, Not assayed or wild type, cell growth assay) PMID:12815070; plo1delta (deletion, cell growth assay) PMID:35286199
- naa35 (NatC N-acetyltransferase complex subunit Mak10): naa35delta (deletion, microscopy) PMID:20473289; naa35delta (deletion, microscopy) PMID:23697806
- aga1 (glutamate N-acetyltransferase): aga1delta (deletion, microscopy) PMID:20473289; aga1delta (deletion, microscopy) PMID:23697806; aga1delta (deletion, cell growth assay) PMID:12618370
- prp2: prp2-12 (amino_acid_mutation, Not assayed or wild type, cell growth assay) PMID:9917066; prp2-7 (amino_acid_mutation, Not assayed or wild type, cell growth assay) PMID:9917066; prp2-8 (amino_acid_mutation, Not assayed or wild type, cell growth assay) PMID:9917066; 11 more
- rhp26: rhp26delta (deletion, microscopy) PMID:20473289; rhp26delta (deletion, microscopy) PMID:23697806
- bpb1: ods3-1 (amino_acid_mutation, Not assayed or wild type, cell growth assay) PMID:17130122
- nxt1: nxt1delta (deletion, microscopy) PMID:20473289; nxt1delta (deletion, microscopy) PMID:23697806
- leo1: leo1delta (deletion, microscopy) PMID:20473289; leo1delta (deletion, microscopy) PMID:23697806
- mug105: mug105delta (deletion, microscopy) PMID:20473289; mug105delta (deletion, microscopy) PMID:23697806
- cds1: cds1delta (deletion, microscopy) PMID:20473289; cds1delta (deletion, microscopy) PMID:23697806; cds1delta (deletion, cell growth assay) PMID:12724426
- pof9 (F-box protein Pof9): pof9delta (deletion, microscopy) PMID:20473289; pof9delta (deletion, microscopy) PMID:23697806; pof9delta (deletion, cell growth assay) PMID:16615890
- eft201: eft201delta (deletion, microscopy) PMID:20473289; eft201delta (deletion, microscopy) PMID:23697806
- mug133: mug133delta (deletion, microscopy) PMID:20473289; mug133delta (deletion, microscopy) PMID:23697806; mug133delta (deletion, cell growth assay) PMID:27168121
- gcn20: gcn20delta (deletion, microscopy) PMID:20473289; gcn20delta (deletion, microscopy) PMID:23697806
- dal2: dal2delta (deletion, microscopy) PMID:20473289; dal2delta (deletion, microscopy) PMID:23697806
- ubr11: ubr11delta (deletion, microscopy) PMID:20473289; ubr11delta (deletion, microscopy) PMID:23697806
- rng2: rng2-pdeltaIQ (partial_amino_acid_deletion, Not assayed or wild type, cell growth assay) PMID:23615450; rng2-pdeltaGRD (partial_amino_acid_deletion, Not assayed or wild type, cell growth assay) PMID:23615450; rng2-CHDdelta (partial_amino_acid_deletion, Not assayed or wild type, cell growth assay) PMID:23615450; 1 more
- jac1: jac1+ (wild_type, Overexpression, cell growth assay) PMID:26545917
- exo2: exo2delta (deletion, microscopy) PMID:20473289; exo2delta (deletion, microscopy) PMID:23697806
- dpe1 (dipeptidyl peptidase): dpe1delta (deletion, microscopy) PMID:20473289; dpe1delta (deletion, microscopy) PMID:23697806; dpe1delta (deletion, cell growth assay) PMID:12618370
- mok12: mok12delta (deletion, microscopy) PMID:20473289; mok12delta (deletion, microscopy) PMID:23697806; mok12delta (deletion, cell growth assay) PMID:10087262
- ubp6 (ubiquitin hydrolase Ubp6): ubp6delta (deletion, microscopy) PMID:20473289; ubp6delta (deletion, microscopy) PMID:23697806
- pre9: pre9delta (deletion, microscopy) PMID:20473289; pre9delta (deletion, microscopy) PMID:23697806
- rnh202: rnh202delta (deletion, microscopy) PMID:20473289; rnh202delta (deletion, microscopy) PMID:23697806
- mms1: mms1delta (deletion, microscopy) PMID:20473289; mms1delta (deletion, microscopy) PMID:23697806
- psl1: psl1delta (deletion, microscopy) PMID:20473289; psl1delta (deletion, microscopy) PMID:23697806
- oct1: oct1delta (deletion, microscopy) PMID:20473289; oct1delta (deletion, microscopy) PMID:23697806
- mug108: mug108delta (deletion, microscopy) PMID:20473289; mug108delta (deletion, microscopy) PMID:23697806; mug108delta (deletion, cell growth assay) PMID:16615890
- SPOM_SPBC215.06C (LYHRT family protein): SPBC215.06cdelta (deletion, microscopy) PMID:20473289; SPBC215.06cdelta (deletion, microscopy) PMID:23697806
- ght4: ght4delta (deletion, microscopy) PMID:20473289; ght4delta (deletion, microscopy) PMID:23697806
- sry1: sry1delta (deletion, microscopy) PMID:20473289; sry1delta (deletion, microscopy) PMID:23697806
- spa1: spa1delta (deletion, microscopy) PMID:20473289; spa1delta (deletion, microscopy) PMID:23697806
- cps1: cps1delta (deletion, microscopy) PMID:20473289; cps1delta (deletion, microscopy) PMID:23697806
- prs5: prs5delta (deletion, microscopy) PMID:20473289; prs5delta (deletion, microscopy) PMID:23697806
- cdc7: cdc7-144 (unknown, Not assayed or wild type, cell growth assay) PMID:9649519; cdc7-SB8 (unknown, Not assayed or wild type, cell growth assay) PMID:9649519; cdc7-101 (unknown, Not assayed or wild type, cell growth assay) PMID:9649519; 17 more
- rbm17: rbm17delta (deletion, microscopy) PMID:20473289; rbm17delta (deletion, microscopy) PMID:23697806
- ssu72: ssu72delta (deletion, microscopy) PMID:20473289; ssu72delta (deletion, microscopy) PMID:23697806
- pat10: pat10delta (deletion, microscopy) PMID:20473289; pat10delta (deletion, microscopy) PMID:23697806
- dnt1: dnt1delta (deletion, microscopy) PMID:20473289; dnt1delta (deletion, microscopy) PMID:23697806
- otg2: otg2delta (deletion, microscopy) PMID:20473289; otg2delta (deletion, microscopy) PMID:23697806
- SPOM_SPAC57A7.05: SPAC57A7.05delta (deletion, microscopy) PMID:20473289; SPAC57A7.05delta (deletion, microscopy) PMID:23697806
- imp1: imp1delta (deletion, microscopy) PMID:20473289; imp1delta (deletion, microscopy) PMID:23697806; imp1delta (deletion, cell growth assay) PMID:15937127
- laf1: laf1delta (deletion, microscopy) PMID:20473289; laf1delta (deletion, microscopy) PMID:23697806
- ppr5: ppr5delta (deletion, microscopy) PMID:20473289; ppr5delta (deletion, microscopy) PMID:23697806
- tor1: tor1delta (deletion, microscopy) PMID:20473289; tor1delta (deletion, microscopy) PMID:23697806; tor1delta (deletion, cell growth assay) PMID:17261596
- nak1: nak1-125 (amino_acid_mutation, Not assayed or wild type, cell growth assay) PMID:23649273; orb3-167 (nucleotide_mutation, Not assayed or wild type, cell growth assay) PMID:8187760
- aah1: aah1delta (deletion, microscopy) PMID:20473289; aah1delta (deletion, microscopy) PMID:23697806; aah1delta (deletion, cell growth assay) PMID:16751704
- plb4: plb4delta (deletion, microscopy) PMID:20473289; plb4delta (deletion, microscopy) PMID:23697806
- grx2: grx2delta (deletion, microscopy) PMID:20473289; grx2delta (deletion, microscopy) PMID:23697806
- gdt2 (GDT1-like protein): gdt2delta (deletion, microscopy) PMID:20473289; gdt2delta (deletion, microscopy) PMID:23697806
- mep33: mep33delta (deletion, microscopy) PMID:20473289; mep33delta (deletion, microscopy) PMID:23697806; mep33delta (deletion, cell growth assay) PMID:15116432
- ade8: ade8delta (deletion, microscopy) PMID:20473289; ade8delta (deletion, microscopy) PMID:23697806
- trt1: trt1delta (deletion, microscopy) PMID:20473289; trt1delta (deletion, microscopy) PMID:23697806; trt1delta (deletion, cell growth assay) PMID:11349150
- rsm1: rsm1delta (deletion, microscopy) PMID:20473289; rsm1delta (deletion, microscopy) PMID:23697806; rsm1delta (deletion, cell growth assay) PMID:21046351; 1 more
- cti6: cti6delta (deletion, microscopy) PMID:20473289; cti6delta (deletion, microscopy) PMID:23697806; cti6delta (deletion, cell growth assay) PMID:12618370
